SRPK2 (SRSF protein kinase 2)
Homo sapiens, KEA3, GTEx.coexp library

Content: genes co-expressed with the kinase across GTEx samples

Co-expressed genes (300):
TSACC, SAXO5, DEUP1, SPATA42, RNF32, SRRM5, SPATS1, SSX2IP, GTSF1, HSF5, TBPL1, GUCA1A, GSG1, LINC00347, C1orf94, DRC5, DDI1, DCUN1D1, AGBL5, CCDC185, C2orf42, ODAD4, CCNA1, LRRC73, FAM221B,
C16orf82, CCNY, C10orf62, TEX35, CCDC158, ABHD1, TXNDC2, CIMIP6, SPATA19, KLHDC9, SSMEM1, LYZL2, MAEL, CALR3, FAM186B, PRR19, LINC01304, RETREG2, LCA5L, ODF1, FSCN3, SPATA33, LRRIQ3, CATSPERT, RGSL1,
KDM4D, PDHA2, FTMT, KLHL10, GABRG3-AS1, EIF4G3, STKLD1, TTLL13, LRRC9, GRK4, ACTRT3, ANKRD19P, BAP1, FBXO24, MROH2B, BPIFA3, GPR137, ODF2, SPACA1, ROPN1, SLC9B1, TNP1, TMEM239, SLCO6A1, BOD1L2,
ZFAND4, KLHDC3, ROPN1L, TULP2, OAZ3, NT5C1B, C11orf65, CCDC34, PIAS2, TEKT5, PDCL2, DRC2, FBXO15, ZC3H11D, CCDC54, SEPTIN12, TCP11, TSGA13, LRTOMT, CDIPTOSP, ERICH2, TBATA, CMTM2, ADAM32, ANKRD30BL,
ACRV1, ERICH6, PPEF1, FNDC8, STPG1, BAG5, RPGRIP1, LINC02901, IQCF2, ACSBG2, HMGB4, DAB1-AS1, CFAP184, RFX4, SPATA4, DBIL5P, TMCO2, FAM229B, RNF133, HSPA4L, MARCHF10, SOX30, MORN3, RBMXL2, OSCP1,
ROPN1B, ZNF571-AS1, CSMD2-AS1, MARCHF11, MLF1, AMZ2, PRC1-AS1, PDXK, WBP2NL, CCDC196, TEKT3, EFCAB6, DDX25, RNF148, UBE2U, DYNLRB2, LIAT1, PRSS54, AKAP3, TTLL5, SPATA31C1, DAW1, ASB17, SUN3, FAM217A,
CCDC62, FNDC11, SPATA3, NUP210L, ABCA17P, DRC7, TEX26, MFF, ACTL7A, TMCO5A, EFCAB5, TEX38, TSBP1, HSPA1L, CPA5, ACRBP, KRT18P55, ZNRF4, GARIN2, SPA17, LIN28B, TCP10L, UBQLN3, LARGE-AS1, GARIN5A,
CFAP97D1, TSPAN16, NUTM1, PGK2, CEP295NL, TPD52L3, PRM1, GLIPR1L2, CAPZA3, CHCT1, CIMIP2A, SMKR1, ACTRT2, MEA1, SPATA16, IQCF3, BTG4, GTSF1L, VWA3B, FSCB, SYCE1, ADAM29, MEIOC, LINC01664, C12orf42,
CRACD, BSN-DT, ACTL7B, TTLL2, IGSF11-AS1, TTC23L, CCIN, SPATA46, NME5, C9orf43, AZIN2, SPMAP2, CRISP2, WDR87, SAXO1, PROCA1, CT62, PHF7, DDX4, DPCD, SPATA17, PPM1E, LINC00635, PLCZ1, PHACTR2-AS1,
F11-AS1, SPATA12, EQTN, CCDC136, GARIN1B, RGS22, LYZL4, UBL4B, KIF2B, TTC29, CLPB, TBC1D21, PCYT2, GALNTL5, GAPDHS, DNAJC5B, CAGE1, IRGC, IQCF1, AKAP4, DCC, SPATA31F1, CCDC89, LINC00301, CCDC91,
SPDYA, LEMD1, ZPBP, HENMT1, GARIN5B, SRSF12, PABPC3, ADAM30, CCDC83, DRICH1, LEF1-AS1, TMEM191C, PDZD9, RAB11FIP5, TPGS2, TRIM36, PAPOLB, C20orf141, TPPP2, GK2, MORN2, UBE2N, HDGFL1, TLE4, YBX2,
HSF2BP, SPACA7, SPMIP4, SAMD15, PPP1R2B, TSGA10, ADAD1, C16orf96, CCDC157, TEX55, ZPBP2, SPATA7, LRRC27, CCDC87, RFPL3S, SPATA31G1, DRC10, FANCD2OS, CABYR, SMCP, BRDT, CCER1, SPPL2C, SPEM1, CFAP206
